# CILOSTAZOL

Organism: Homo sapiens
Source: Enrichr library DGIdb Drug Targets 2024
Set type: protein targets of a drug or compound
Resource: https://dgidb.org/

Genes (11):
ALDH1A1, CSF2, CYP1A2, CYP2C19, CYP2C9, CYP2D6, CYP3A4, PDE3A, THBD, TSHR, VEGFA
